Organism: Homo sapiens
Source: Harmonizome dataset GeneRIF Biological Term Annotations
Set type: biological term
Association: gene-biological term associations from literature-supported statements describing functions of genes
Measurement: association by literature curation

Genes (162):
ABCG2, ACTN1, ACTN4, ACVR1, ADM, ADORA3, AGER, AKT1, ALDH1A1, APP, AQP1, AQP4, AQP9, ASCL1, ATM, AURKA, AXIN1, B4GALT5, BCAN, BDKRB2, BRAF, BRCA2, CA9, CASP3, CASP7,
CASP9, CCND2, CD24, CD63, CDC25B, CDKN2A, CIP2A, CITED4, CREB1, CTNNB1, CTNNBIP1, CTSS, CXCL12, CXCL8, DMBT1, ECT2, EGFR, ERBB3, ERBB4, ESR1, F2R, FAS, FLNA, FPR2, GAPDH,
GFAP, GHRL, GHSR, GLI1, GNA12, GNA13, GRIK2, GSN, GSTM1, GSTP1, HSPA5, ICAM1, IDH1, IDH2, IFIH1, IFNB1, IGF2BP3, IGFBP2, IL6, ILK, ING4, ITGB1, JUP, KDR, KIAA1549,
LATS1, LATS2, LPAR6, MATN2, MBD3, MCM7, METAP2, MGMT, MIR200B, MMP1, MMP3, MMP7, MMP9, MTOR, MVP, MYC, NCAM1, NCAN, NCOA1, NCOA3, NDRG2, NES, NEWENTRY, NF1, NFIB,
NFIX, NFKB1, NGB, NOS3, NOTCH2, NRN1, NUMB, OLIG2, P2RY1, P2RY2, P2RY6, PARK7, PBX3, PDGFRA, PER1, PGR, PIBF1, PIK3CA, PLA2G2A, PLK5, PON1, PRDX1, PRDX6, PRKDC, PRND,
PTCH1, PTGS2, PTTG1, PTTG1IP, RAF1, RASAL2, RHOA, RPS6KB1, RTEL1, RTN4R, SATB1, SCN5A, SERPINA6, SHH, SLC6A12, SNCA, SOX10, SPAG9, SPHK1, SPP1, STARD13, STAT3, TAC3, TBXA2R, TERT,
TIMP4, TNC, TNF, TNFSF10, TP53, TPX2, TSC2, TUBB3, TUBG1, VEGFA, WIF1, WWOX

Gene list: astrocytoma
A glial tumor of the brain or spinal cord showing astrocytic differentiation. It includes the following clinicopathological entities: pilocytic astrocytoma, diffuse astrocytoma, anaplastic astrocytoma, pleomorphic xanthoastrocytoma, subependymal giant cell astrocytoma, and glioblastoma.. Neoplasms of the brain and spinal cord derived from glial cells which vary from histologically benign forms to highly anaplastic and malignant tumors. Fibrillary astrocytomas are the most common type and may be classified in order of increasing malignancy (grades I through IV). In the first two decades of life, astrocytomas tend to originate in the cerebellar hemispheres; in adults, they most frequently arise in the cerebrum and frequently undergo malignant transformation (MeSH).|Neoplasms of the brain and spinal cord derived from glial cells which vary from histologically benign forms to highly anaplastic and malignant tumors. Fibrillary astrocytomas are the most common type and may be classified in order of increasing malignancy (grades I through IV). In the first two decades of life, astrocytomas tend to originate in the cerebellar hemispheres; in adults, they most frequently arise in the cerebrum and frequently undergo malignant transformation. (From Devita et al., Cancer: Principles and Practice of Oncology, 5th ed, pp2013-7; Holland et al., Cancer Medicine, 3d ed, p1082) (Experimental Factor Ontology, EFO_0000272)
